Organism: Drosophila melanogaster
Source: Gene Ontology annotations
Aspect: biological process
Evidence codes: IBA biological aspect of ancestor

Genes annotated directly (2):
- Tsr1 (Tsr1 ribosome assembly factor): involved in, IBA
- CG7728 (uncharacterized protein): involved in, IBA

Further genes annotated to more specific terms (23):
Bka, CG10993, CG11123, CG1671, CG17652, CG2875, CG32409, CG32706, CG32708, CG40813, CG41562, CG4554, CG5645, CG6999, CG8414, Pop1, RpL37-1, RpL37-2, RpS21, Rrp5, Rtc1, U3-55K, wcd

GO term: endonucleolytic cleavage of tricistronic rRNA transcript (SSU-rRNA, 5.8S rRNA, LSU-rRNA)
Endonucleolytic cleavage of a pre-rRNA molecule originally produced as a tricistronic rRNA transcript that contains the Small SubUnit (SSU) rRNA, the 5.8S rRNA, and the Large SubUnit (LSU) rRNA, in that order, from 5' to 3' along the primary transcript. Primary ribosomal RNA transcripts with three genes, in this order, are produced in the nuclei of many eukaryotic species, including S. cerevisiae.
Identifier: GO:0000479
Parent terms: is a rRNA processing
Child terms with annotated genes: endonucleolytic cleavage in ITS1 to separate SSU-rRNA from 5.8S rRNA and LSU-rRNA from tricistronic rRNA transcript (SSU-rRNA, 5.8S rRNA, LSU-rRNA) (14); cleavage in ITS2 between 5.8S rRNA and LSU-rRNA of tricistronic rRNA transcript (SSU-rRNA, 5.8S rRNA, LSU-rRNA) (3); endonucleolytic cleavage to generate mature 3'-end of SSU-rRNA from (SSU-rRNA, 5.8S rRNA, LSU-rRNA) (1); endonucleolytic cleavage to generate mature 5'-end of SSU-rRNA from (SSU-rRNA, 5.8S rRNA, LSU-rRNA) (10); endonucleolytic cleavage in 5'-ETS of tricistronic rRNA transcript (SSU-rRNA, 5.8S rRNA, LSU-rRNA) (13)
